Organism: Homo sapiens
Source: Harmonizome dataset DGIdb Drug Targets 2026
Set type: drug
Association: protein-drug associations by data aggregation and curation
Measurement: association by data aggregation

Genes (14):
- GSK3B (glycogen synthase kinase 3 beta)
- GSK3A (glycogen synthase kinase 3 alpha)
- APOBEC3F (apolipoprotein B mRNA editing enzyme catalytic subunit 3F)
- RAPGEF4 (Rap guanine nucleotide exchange factor 4)
- APOBEC3G (apolipoprotein B mRNA editing enzyme catalytic subunit 3G)
- PAX8 (paired box 8)
- APEX1 (apurinic/apyrimidinic endodeoxyribonuclease 1)
- DRD1 (dopamine receptor D1)
- USP1 (ubiquitin specific peptidase 1)
- KCNH2 (potassium voltage-gated channel subfamily H member 2)
- CYP2C9 (cytochrome P450 family 2 subfamily C member 9)
- CYP2C19 (cytochrome P450 family 2 subfamily C member 19)
- CYP1A2 (cytochrome P450 family 1 subfamily A member 2)
- CYP3A4 (cytochrome P450 family 3 subfamily A member 4)

Set: SB 216763
Link: https://dgidb.org/results?searchType=drug&searchTerms=SB 216763
